Organism: Homo sapiens
Source: Harmonizome dataset COMPARTMENTS Text-mining Protein Localization Evidence Scores
Set type: cellular component
Association: protein-cellular component associations from automated text-mining of biomedical literature
Measurement: association by text-mining

Genes (2826):
H3-3B, H3-3A, H3-7, H2AC18, H2AC19, H2AC20, H4C6, H4C3, H4C2, H4C1, H4C5, H4C4, H4C12, H4C11, H4C9, H4C8, H4C13, H4C16, H4C15, H4C14, HDAC9, ATM, H2AX, TP53, SMARCA4,
CD4, CTCF, RAD51, MACROH2A1, H2AB2, TFAM, H2AB1, H2AC8, H2AC4, H2AZ2, MACROH2A2, H2AC11, PCNA, H2AJ, H2AC14, H2AC7, H2AC17, H2AC12, SRY, DNMT3B, SMARCA2, AURKB, TOP1, PARP1, CASP3,
POLG, HDAC1, DNMT1, CHEK1, MCM7, MECP2, CENPB, MCM2, BRCA1, CBX5, H2BC1, CENPC, SUV39H1, H2BC7, H2BC4, H2BC26, H2BC18, H2BC5, H2BC9, HMGB1, RAD52, CDC6, BUB1B, TERT, EZH2,
MT-ATP8, DNTT, TERF1, KDM1A, ESPL1, HMGB2, CENPE, RAD21, SMC3, ATR, PRKDC, RFC1, BUB1, RFC5, CENPS, RFC4, RFC3, PTER, BAX, MRE11, CDC45, TWNK, RFC2, HDAC2, HMGB3,
WRN, KAT2B, INCENP, AMELY, MLH1, PTMS, HVCN1, BRD4, DNASE1, CDK1, CBX3, DNMT3A, CHD1, ESR1, RAD50, AR, BRCA2, MARS1, PRC1, AMELX, ZFY, CDT1, ANXA5, ATRX, MUS81,
CDC7, SIRT1, RAD18, HDAC3, LIG1, SPO11, DNAH8, PLK1, POT1, SETD1A, MDC1, NR3C1, NIPBL, CREBBP, CDC20, CDKN2A, HRAS, TOP3A, TOPBP1, SYCP3, SMARCA1, MYC, SMARCA5, MYB, CENPA,
NDC80, HSPA4, XPA, FANCD2, BANF1, NANOG, NPTX2, TINF2, CDKN1A, CDK2, SGO1, SETD2, UCN, RPA2, TRIM21, NDC1, HMGN1, SETDB1, H2AZ1, GJB2, RAD9A, CLSPN, LIG4, FOXA1, BUB3,
CS, RAD17, MCM4, ASXL1, LGALS4, OGG1, CENPF, PSIP1, LIG3, SATB1, RNF8, MCM3, PRM1, DGUOK, H1-1, XPC, RB1, SOD2, FEN1, H3C13, H3C14, H3C15, GMNN, ZW10, MSH2,
PGK1, CENPH, CCR5, BIRC5, EXO1, EP300, STN1, POLH, SMARCB1, DHFR, BMI1, ESCO1, ERBB2, SUPT6H, HMGN2, UHRF1, ZFX, MMUT, RAG1, DBF4, RNF168, DNA2, JUN, CASP9, ERCC4,
SMC5, CD34, DMRT1, CREB1, INS, REV1, POLI, LMNA, KAT5, SIRT6, CHAF1A, ERVW-1, XRCC1, PGR, BRD2, FANCM, COX6CP4, TBP, H1-2, KDM6A, ATRIP, WAPL, IGF2, YY1, TYMP,
H1-5, H1-0, WDHD1, MGAM, PIWIL1, TNF, NFIC, CCNB1, FOS, AIFM1, DEK, PTTG1, SIN3A, HUS1, SYCP1, CSN1S1, KDM5C, MCM10, PPARG, CTCFL, PRKN, SMARCAL1, RPA1, NFIX, CCND1,
LBR, HNMT, RCOR1, KNL1, NRF1, SIRT2, SMC2, NF1, HBG2, HJURP, TSPY3, TSPY10, GTF3C1, UNG, RUNX1, KAT2A, SSBP1, DICER1, NUF2, NFIB, SUZ12, PARG, RMI1, HMGA1, ZKSCAN7,
SMC1A, EMD, PRM2, SMARCC1, SERPINA6, TNP2, TRIM28, DOT1L, H1-4, XRCC6, BCL2L1, CASP8, DNMT3L, CENPT, COX4I1, DAXX, RBBP4, TAT, PRIM1, WDR5, MTERF1, GATA2, NFIA, TSPY1, TFB2M,
H1-3, H3-5, ERCC2, TIPIN, REV3L, PTPA, KDM6B, SLC26A4, EP400, STAG2, FMR1, FBXO17, GTF2B, SHOX, NUMA1, SARS1, HNRNPC, KAT7, KMT2B, AKT1, DDB1, DAZ2, MCM8, HNRNPDL, APOBEC3G,
SSRP1, RPS6KA5, DAZ1, KDM4A, BCL6, PPARGC1A, ASF1A, CARM1, POLG2, SPTB, KRAS, RRM2B, HDAC4, HLCS, GLB1, KLF1, TAL1, MPV17, HBB, IL2, CAT, MYOD1, HMGA2, RAG2, NFE2,
CDCA8, HBZ, POLRMT, ARID1A, XRCC3, ING1, ME3, TERF2, TNP1, FANCI, FXN, RECQL4, SLX4, UBTF, DDB2, BCL2, SIRT7, ZWINT, ATAD5, ERCC5, GATA3, AFP, MDM2, ERCC1, MEN1,
SOX2, DTL, RNF20, GINS4, SPTA1, TET2, RING1, MSL2, SRCAP, JARID2, CARD17P, DUX4L6, SUCLA2, KMT2A, BLM, MSH4, AICDA, SIRT3, EED, CDY1B, CHD4, ALB, NRAS, ZWILCH, KLF4,
H3C6, TAF8, MCM5, AGO2, H3C3, H3C10, MUTYH, EHMT1, SP100, SLBP, KMT5B, SMC6, CDC14A, POU5F1, SUV39H2, HOXA9, DUX4L8, NUCLEOLIN, TOP2A, ERCC6L, MTA1, RNASE1, HDAC8, PIF1, CBX1,
FASLG, MCM6, LMNB1, MIS12, UIMC1, BRIP1, PTGS1, KLK3, UBE2N, H3C1, CDCA5, STAG3, EDNRB, NCAM1, TOP2B, BRD3, ESCO2, APRT, HDAC5, CD5, FAM20C, HLTF, POLL, TFB1M, SRC,
ANOS1, PRMT1, PBRM1, BCR, REST, SMARCC2, TRRAP, CDK9, GATA4, SUMO2, SIRT4, PIM2, NOTCH1, MFN2, SIRT5, ING3, H1-6, YARS1, PARP2, ACTG1, NCOR1, BRDT, IKBKG, SUPT5H, FBLL1,
ETS1, ASH2L, ING2, SET, SNRPN, KMT5C, BPTF, E2F4, RNASEH2A, TICAM2, SMC1B, RPS4Y1, PRDM9, SUMO3, SMC4, KDM5B, IDH1, EME1, CHD3, PRMT5, RAD54B, HAT1, ACTB, KDM5A, TNKS,
SMARCE1, HPRT1, CDY2A, HNRNPU, SOX9, MMP11, PAX5, USF1, CENPV, SGO2, PRMT2, RBMY1A1, UBE2H, KIF2C, APPL1, TRIM24, GSTT4, DKC1, DDX11L8, KDM4B, PADI4, GSTT1, MNX1, GH1, SPC24,
RECQL5, CASK, KIF4A, GPX1, RECQL, SRSF1, TLR9, SCAI, SLC25A4, DDX11, ENDOG, ALPP, VDR, PIM1, ALPG, CD7, ALPL, LYZ, GAPDH, BAZ1A, SKP1, HSP90AA1, PCGF2, MSH6, CDC25A,
USP9Y, SYP, SPI1, CBX2, HNF4A, TGFB1, IL6, MSL3, TK2, TPX2, DCTN1, SURF1, CLEC10A, SYCP2, CUL4A, NDUFA1, GPX4, GSTM1, RELA, SNRNP70, CD79A, EHMT2, PAX2, CSF2, CDKN1C,
STAT3, IFNB1, ACTL6A, CENPU, IL1B, HBE1, TIMELESS, RO60, ORC3, SUPT4H1, H1-10, EMC10, FUT3, EGR1, STRA13, UTF1, NPM1, SOX3, ACOT1, OPA1, HMGN5, SUCLG1, POU5F1B, HLA-C, IGF1,
MSH5, GPX5, ENO2, PIM3, PHC1, GSTA1, AURKC, MRC1, DAZL, TSPO, NCAPD3, GSTA4, MBD2, LMNB2, NPRL3, KDM4C, BAZ2A, SPC25, IFNA1, HOXD9, H3C2, H3C7, H3C8, H3C4, H3C12,
H3C11, CIITA, BDP1, GADD45A, IFNG, PRKY, GSTA3, RAD23B, GSTA2, G6PD, GEN1, CENPN, CETN1, HLA-DQA1, TK1, ARHGAP21, RUVBL2, SETD7, PAX6, UBE2V2, SKA1, XRCC4, RNASEH1, ACO2, BCL11A,
FOXM1, TENT4A, KDM2A, CHD7, CASP6, MGMT, CKAP5, BAZ1B, MYCN, DDX19B, MCPH1, OPA3, RUNX2, E2F6, CHD8, SUMO1, MYOG, H1-8, DNASE1L3, UTY, NGF, MFN1, PTEN, RPS3, STRA8,
RREB1, FANCA, SRSF2, LMO2, HNF1A, FOXP3, LRWD1, SP1, TET1, RTF1, HSF1, HSPB8, MYEF2, AHCTF1, POLM, GFI1, HORMAD1, PMP22, RASSF1, CD68, CDK4, USP1, GJB3, SMYD3, FOXA2,
ZNF35, CD19, CSF1R, STS, RAN, SLK, CENPW, STAT1, BBOX1, AASDHPPT, CBX8, EGFR, CTNNA2, TYMS, HNRNPA1, BTAF1, AGER, GTF3A, DMC1, MECOM, ERV3-1, HLA-A, TADA2A, OGT, TDP1,
LEMD3, CXXC1, PALB2, TUBA1A, TBX21, SIN3B, GNB1, RPA3, TRAC, ADA, RET, PML, SALL1, DSCC1, MBD4, HELLS, ABL1, XPO1, SAFB, NSD2, TFPI, TNFSF10, PRDM2, CDA, STAB2,
RAD51C, HIRA, YEATS4, SALL4, AKAP8, BANP, RCC1, FHIT, JAG2, PDGFB, ZNF44, ELP3, WDR20, EBF1, REC8, KIF18A, CSNK2B, IDH2, NUP107, HMGN3, MAF, ASF1B, THRA, SKA3, KDM3A,
RARA, TCF3, KDM4D, KIF11, CENPQ, BDNF, WFS1, OTC, DMD, POLB, FAAP24, BCAS2, THBS4, XRCC2, KLF10, EWSR1, DLGAP5, PHB2, IL4, ARID1B, H1-7, SSB, GZMB, JPT1, IRF1,
CLOCK, SCO2, ING5, ZNF629, ZNF569, ZNF763, ZNF501, KDM2B, RANBP2, FOXG1, KAT6A, JAK2, CHD6, ZNF135, SERPINB1, HLA-B, BCL6B, TTF1, NASP, CETN2, BTD, SATB2, RUNX3, HCFC1, DNASE2,
CASP7, AURKA, CRLF1, FOSL1, TMC6, EEF1A1, ACP3, REL, MPO, HDAC6, KMT2E, TCEA1, RNF2, TRMU, LEF1, ACKR1, CDKN2B, CTC1, NABP2, ACIN1, ZNF436, DMWD, HFM1, TOP1MT, EEF1A1P6,
NCAPD2, DECR1, GTF2I, RMI2, CR1, CDYL, DPY30, MNT, HERC2, HIF1A, NHP2, NSMCE2, CDX2, CD99, CDC25C, GJB6, GPI, MAD2L1, TAF3, CENPL, SYCE1, FLT3, NFYA, MAOA, KDM1B,
CYP1A1, NUP98, NBN, CDH1, MBD1, DUT, IL3, GCK, RNF4, NOP10, LARS1, GCG, CBX7, PHRF1, CCNA2, HBP1, JDP2, SRF, PLK2, STAT6, RARS1, SHPRH, HBA2, MTA2, LRBA,
CD38, ATP5F1A, KAT8, NTHL1, TMPRSS2, RNF40, DEFB1, APCS, HBD, EMSY, NDP, CDC27, GALK1, ZRANB3, NPM3, ING4, UBE3A, RBL2, NFYB, ISYNA1, HLA-DRB1, LDB3, CDY1, MTR, ASXL2,
F9, FGF4, SIX5, RBBP5, MMP10, POMC, MAPK14, HSPA2, TG, HSD17B10, HBA1, WT1, HINFP, RBPJ, DCK, CBS, CASP2, PTPRC, FANCL, RANGAP1, ESD, VRK1, MLH3, SETMAR, CDK8,
HSPD1, MEIS1, ZFPM1, RUNX1T1, CALM3, CBX6, NDUFS2, CALM2, CALM1, STAG1, SUMF2, CFI, PGM1, PAX7, BCL11B, GABPB1, KNTC1, NEK2, ADH1A, PRL, NCOA1, SETD1B, FGF2, MAPT, DPPA2,
HDAC11, SYCE2, TDG, CBX4, HMOX1, MTHFR, CCNT1, RGPD3, CCL2, MSH3, DFFB, NAP1L1, MPZ, PAX3, POLR2A, MND1, VEGFA, TRIP13, SERPINB6, OR6C2, F8, CDK6, ZNF33A, RGMB, GLYATL1,
PIAS1, TET3, IL2RA, MORF4, AHR, PRMT6, UBE2B, TBX5, CHD2, IL33, MEF2C, PLAT, UCP2, SULT2B1, CHD5, UBN1, APAF1, MAPK8, RYBP, ESR2, TMEM154, FAN1, WIPF2, NDUFA5, MKI67,
POLD1, PINX1, DDX3Y, GATA6, MITF, AGO1, FANCC, APOE, CRP, RPS4X, NOS3, F2, H3-4, L3MBTL2, RHOA, MCMBP, CFTR, PHF13, HOXB9, KRTAP9-3, TP53BP1, NES, BCOR, OTUB1, ETS2,
CUX1, SMARCD2, NPAT, COIL, FOXP2, ZNF37A, TPI1, TBX1, FGF19, TLK1, EVI2A, SLURP1, ALLC, MC1R, NEIL1, DDX5, NPM2, WWOX, ATAD2, RAI1, PTGS2, LRPPRC, FRG1, CCND2, DPPA4,
PURB, BARD1, NCOR2, ITIH3, CDKN1B, H1-9P, KIF15, FRG2B, ZFP57, FRG2, BAP1, SP6, COX10, IMMT, GNRH1, DMAP1, MCM9, PDS5B, CHGA, SOX4, LARGE1, GABRB3, TLR4, CECR2, SLC5A5,
CTR9, SLC6A7, AFF2, ASPH, APEH, NCOA2, NEUROD1, HORMAD2, HGS, CDK7, PBX1, RPA4, NUTM1, RPS14, CDK11A, NSMF, ENY2, TAF1L, TFF1, RARB, ODC1, RELB, THY1, METTL13, SLC25A6,
ZBTB16, ATF3, NKX2-1, KIF2A, PCLAF, WEE1, CDC73, POU2F1, MAP4, GLI1, PRF1, GFI1B, ZNF222, SKA2, BRPF1, DNM1L, SMARCAD1, SAP30, OR1J2, ITGA2, CBFA2T3, IRF4, GATA1, LEP, FES,
TERF2IP, FOXL2, ABCB1, GFAP, UCP1, GPR162, RBBP8, SHH, MN1, PHKA1, EPOR, MTOR, ESRRA, CYP2B6, UBA1, MTRR, HDAC10, SUN1, FLI1, BCKDHB, DLX5, TICRR, ORC5, NDUFS1, PRKX,
IARS1, USF2, PHF8, TACC3, SUDS3, BECN1, BTK, MEAF6, ZNF33B, SGF29, MYF5, ST14, BGLAP, PROM1, HOXB8, SPRTN, PIAS4, GSTP1, ARID2, NUP153, RFX1, TAF1, KCNQ1, TOX, TLE4,
NFKBIA, TFE3, APP, MYBL2, STAT5A, CUL4B, NSL1, TMEM11, RBMX, FLVCR2, SPAG5, LAX1, MAP2, TPR, TMEM70, IL7, TFCP2, ADH1B, AIRE, PPARA, FOXO1, TNKS2, IRS1, KIF2B, CSNK2A1,
PPM1D, DCTN2, BRD1, COPS2, SST, ALAS2, UBE2A, CYCS, TEX12, OR6C3, SREBF1, MTBP, IGH, MLLT1, MPIG6B, RTEL1, COX7A1, HDLBP, KRT20, WNT10A, ECEL1, DCAF1, TRMT10C, COX5B, GABRA5,
ELP1, THRSP, NOTCH4, PDHA1, CTBP1, SPSB3, POLD3, PTH, ADH4, TLR7, SMYD2, NR0B1, TCF7L2, SIX1, SKIC8, H2BW1, MX1, HSPE1, ZNF217, DPPA3, HLA-DPB1, SPDL1, POGZ, ICAM1, PCNT,
SKP2, ACP1, HLA-DQA2, SYPL1, MMP9, APOLD1, THAP11, PRDM14, ERVFRD-1, PGD, TOX3, SLC2A3, PHF10, HOXB1, GTF2H4, AVPR2, ILF3, GABRA3, NR1I2, SERPINH1, USP3, MDH1, HABP2, IL10, CXCL12,
MACROD2, CDC5L, PHF12, HDAC7, NFAT5, IKZF1, YBX1, USP7, NRIP1, IL24, TYR, CXCL8, P3H4, OR4Q3, NSD3, HOXB4, STK38, MAD2L1P1, PTGDR, THAP7, HSPG2, APTX, COX8A, TREX2, CDK19,
COL4A5, CDAN1, FN1, CCNA1, HK2, RBMXL1, NAP1L2, SMG1, BIRC3, HDGFL2, SCO1, MCAT, MEI1, LDB1, LATS1, FGF1, RSPO1, COX5A, VEZF1, KRT18, CCNC, SS18, PPP4C, XG, CKAP2,
CARTPT, APOBEC3B, HSFY1, HSFY2, PDS5A, RPS11, SEPSECS, IGF2R, MTRF1, PLOD1, PIAS2, JCHAIN, ISG20, PLA2G2A, LGALS1, PARP3, DAPK1, OTX2, PYGO2, MYOCD, MMS22L, AKAP8L, SMG6, FOSB, HTR1E,
DIO3, RAD54L, TRIM26, TLX1, KLF11, SMAD3, LCK, CREM, PHF7, KDM5D, CFH, MDH2, CSH2, SHBG, CLASP1, HIRIP3, B3GAT1, GUSB, HOXB5, ZNF143, UBR2, CYBB, CR2, ZMIZ1, TECRL,
CD33, C1QBP, ASH1L, IRX6, CDC16, FST, XIAP, MYSM1, CLPX, TLE1, ITGAM, CNTLN, PRM3, DBT, POU3F4, ETV6, HNRNPK, SFMBT1, ASCL1, CALCA, PUS1, TFRC, RPS6KA3, HOXD1, PAFAH1B1,
KMT5A, MTAP, ZMYND11, SMARCD3, ACE, PLK4, RANBP1, ATXN7, ORC2, HELB, TFAP2A, BMP4, PIWIL2, CLIP1, FUT4, PPIA, FAU, DDX3X, CIB1, WARS1, BACE1, NDUFV1, PHB1, AMD1, EXOG,
ZNF10, BCCIP, RDM1, SDHD, APOBEC3H, EGLN2, MPEG1, TNPO3, SMAD2, MAU2, SOHLH2, HSF2, MEF2A, NCOA3, LDHA, TH, ZNF331, ADNP, KRT7, BOLL, DLK1, PMS1, ARHGEF1, EZH1, CDH4,
DPF1, IDS, GPC3, ACR, ARG2, TPO, PIDD1, OLIG2, OR1E1, CFB, STAT4, GDF9, PRRC2A, ZNF19, CDV3, TONSL, GP2, VCX, VCX2, VCX3B, AMH, E2F1, NUSAP1, BLTP1, PKM,
SMARCD1, UBA2, NPTN, BAHD1, JMJD6, HTN3, HTR2A, RPS19, GGT1, CSN2, HNRNPA3, KIF22, CHRNB1, IL1A, CSDE1, DIAPH2, SDHC, CDC23, ADAMTS19, JUND, DAD1, NCAPH2, C4A, CTSC, NOVA1,
TMPRSS13, BACH2, KRTAP1-3, MAT2A, CYP27B1, CD44, SGPL1, DDX21, KITLG, IGF1R, RAD51AP1, NUCKS1, PLG, CPEB1, HMBS, DSN1, RNASEL, ALK, NEUROG3, OR10A4, SIX3, NKX2-5, APOBEC3F, NAP1L4, FTH1,
CHTF8, NEDD1, PIN1, FGFR1, NR2F2, HADH, ARSI, DNAH1, ZHX2, CD69, CEBPD, KLF6, BRD9, USP16, TES, BCL2L11, GABRB1, PITX2, CTSB, CYP2E1, MED1, PPP1CA, APOBEC3C, TCOF1, MAOB,
GPR148, HOXD13, CYP7A1, TXN, TRIM33, FTO, MTM1, BCL7A, PRR20A, PRR20C, PRR20E, CFAP410, DROSHA, CRYZ, PHF1, DFFA, RORC, PPP1CC, PHF3, HIPK1, ISG15, TTR, IFNA21, MAF1, NDUFA9,
LONP1, INTS1, PRR14, ENO1, SPHAR, APEX2, NR5A1, PPRC1, MSX1, FRY, FTL, FGA, TRIM10, CRYBA1, PEG3, FBXW7, NUPR1, EYA1, CNR1, CEBPB, FIS1, ANKLE1, NOG, PKLR, DUX4L9,
STAT5B, EME2, CXCR4, ZXDB, DRC5, CDX1, CTU2, MYH6, DDIT3, VCX3A, SPATA22, CSF2RA, RCOR2, TIMM8A, HMG20B, DUS3L, RAD51D, HIC1, BBC3, CHEK2, PSMB9, TLR2, ZNF397, TCF7, SMAD4,
LOX, BST2, MAP4K5, MPG, JADE1, INSC, COL1A2, PPP2CA, NPB, CCL3, HTT, IRX3, MRPS12, S100A10, ZBTB24, XDH, TLE5, LALBA, POLA1, SOX1, FEM1C, TRIM15, CD40LG, UVSSA, SOX6,
TEX11, TADA3, C1D, MIR223, NDUFAF5, CIZ1, KDM3B, PDGFRB, FPR1, ZNF25, IFI16, TBL1XR1, ORC4, MGME1, KRTAP1-1, SIK1, DHX9, HOXA6, ID3, ATF7IP, MBP, DHODH, CUL3, EBNA1BP2, CD79B,
TOX4, KIF20A, MEF2D, HUWE1, CCNG1, SETX, FLT1, VCP, CTTNBP2, NKX3-1, EOMES, ELANE, INSR, UCP3, SUPT16H, FOXO3, GBP2, PMS2, MRM1, RIDA, E2F3, HLA-DQB1, CTBP2, DYNLT3, SERTAD3,
NRL, SFN, PRPF19, FBXL4, RAE1, IFNA2, WNT2B, PPP4R2, AGA, SUGT1, TGFBR2, BCAS3, SENP7, BNIP3, IL9, HNRNPM, WDR82, LDHB, COXFA4, DNPH1, CARS1, PRKCH, NDN, CDYL2, UBE2I,
FBXW4, CCNB2, MIR17, SETD3, SETD6, OR5AC2, PITX1, HES4, GRHL1, NR0B2, PSCA, PRKD3, NAA35, HAUS6, BRWD1, IL9R, KLF2, ZNF41, CNTN2, ATMIN, KIF23, HOXA5, ELAC2, MYL4, POLN,
SULT4A1, GPR132, IL20RB, TAF15, WNT2, MIRLET7B, NOS2, ATG4C, ORC1, GJB1, IL7R, MAD2L2, ARPP21, HNF1B, HLA-E, RRM1, CHRAC1, CKS2, MUM1, PRTN3, KLHL17, DNASE1L1, SLC5A6, PRAMEF10, GNAS,
BTNL2, GGN, PCDH11X, DIABLO, ADH5, PLCXD1, ALDOB, GFER, ADAP2, FRAT1, ZXDA, ALDH2, ANP32E, GAD1, PCGF1, HNRNPA2B1, FH, DYRK1A, NCAPG2, VSX2, GSR, MMP2, PSMD7, ZBTB7B, SERPINA7,
FANCG, NFATC1, NR2F1, NSG2, CD86, SGK2, RPS6KA6, SLC25A19, TCL1A, MTPAP, FGFR2, SELPLG, PRDX5, DNAH9, CXCL10, ZMPSTE24, ZMYM3, MIB1, GPS2, ERCC3, BRD7, SSU72, CRX, GOT2, SHKBP1,
PHF19, PELP1, APOBEC3D, MMP20, APC, SRR, NDUFC2, UMODL1, PIK3CA, TEFM, LCOR, GDF15, LEO1, SSX1, SOX11, MIRLET7C, CGGBP1, MYCL, AK6, ID2, HOXA10, IRF8, TRH, TIA1, NLRP12,
CLEC3A, GFM1, SKI, PAX4, HELQ, DES, ZNF382, XPR1, FOXK2, TAGLN, BCL9, TIMM8B, NOTCH2, NOTCH3, ZNF81, RNF169, HSP90AB1, PRG3, OTOF, PPP1CB, TTF2, LHX2, PHC3, COX6B1, KLF3,
TBX3, B3GLCT, EPHX1, ACHE, GH2, ASCL2, PLAGL1, MIS18BP1, PMCH, CD58, MUC5B, SLC17A5, NF2, RBMY1F, PROS1, PPIG, CD276, PHF21A, DNAJC2, BCL7C, HAND1, AFM, IWS1, DMRTB1, SBNO1,
UBE2R2, TOP3B, SOHLH1, DOCK11, SPIN1, ACO1, HINT1, PRKCI, TRMT1, SNX22, RNF212, CSTF2T, IL3RA, VCY, VCY1B, CDKL5, FBN2, ARSD, FETUB, CHML, APEX1, PRORP, COL4A6, WDR36, UNK,
DAZAP1, OR1L6, ZNF83, CACNA1F, ARSL, TEX15, TEX19, ARX, CHRNB3, NTRK2, GALNT9, SPRY3, F13B, SLC39A4, ZNF674, ARSF, ZNF99, FAM9B, FAM9A, RAX, OCRL, ARMCX5, PHKG1, GPRASP3, SFR1,
SWI5, GJD4, SMPX, GGA1, PGK2, ZNF271P, DAZ3, GPRASP2, HSD17B4, DLG3, ZFP62, DMRT2, NDST4, ZNF354A, FAM9C, SLC35F1, GLA, SUCO, ANKRD17, EBPL, SPEM1, SLC39A2, ARHGEF6, FRMD7, ESRP2,
ZNF396, SBK1, EBP, SF3A1, TRIM61, MRPL12, SYCP2L, RANBP17, SCMH1, RPS13, GIT2, HEMGN, CCNB1IP1, CHST7, TGIF2LY, IL1RAPL1, TRIM27, PDE6A, NXF3, ZFAND5, DRD3, KIF21B, PRLR, TMEM185A, ATP5ME,
TNXB, PPP1R10, EIF3I, NKX1-1, ALKBH4, RPGR, BEGAIN, ZNF711, MEIG1, QRSL1, B4GALT1, CCNY, HCCS, HMX3, PHC2, PHKB, SMS, SLC35B4, WDR45, MFSD2A, PPP2R3B, UBR1, SLC41A2, RBFOX2, TGIF2LX,
GPR34, HSFX2, HSFX1, SUN3, NDUFS7, NDUFAF1, L1CAM, EDA2R, COX15, GPRASP1, TSGA10, COX6A1, MRM2, GDI1, ZFR, SPEF2, BNC2, PTCD1, SERAC1, OPHN1, FHL1, MRPL11, HTR1F, WAC, ABCD1,
DARS2, MPI, NDUFV2, NOTUM, FOXE1, ATP5PO, PTCD2, PIGA, CHCHD7, SLC12A2, OAT, SMAD5-AS1, CDX4, AKAP17A, CYLC1, LDOC1, MAEL, NDUFS3, MRPL43, NDUFS4, PRDX3, PRKAG3, PINK1, TRIM46, TRPM6,
NXF2B, NXF2, CTAG2, TAX1BP1, PNPT1, NDUFS8, NDUFB3, NDUFA11, PAGE5, DUSP9, ATPAF2, MTO1, XK, BCS1L, MAGT1, MRPS7, RPL37, PORCN, FEV, PID1, CLPP, UST, YARS2, ZNF410, CCNB3,
MRM3, IGKV1D-42, CCL1, HIBCH, HTR2C, CCDC57, PLD5, TEX13B, TEX13A, COP1, FTHL17, WLS, TBL1Y, GABPA, VPS13A, DENR, SCNN1G, TMBIM6, SARNP, AARS1, RPS5, ZNF75A, CROCC, SLC25A38, COL4A4,
NDUFB8, ARSH, IPO4, FABP3, RPS12, RMND1, MID1, PRB3, SPG7, RP2, NDUFA7, DACH2, HES2, UQCRFS1, AGK, MYH14, GDAP1, SLC41A1, SDF2, RBMY1J, CTU1, JAML, ATXN3, COL4A3, RHD,
TIMM23, ENAM, DAP3, KRT72, GGCT, RPS6KA2, ZIC3, KCNK6, CAPG, NDUFAF6, UBC, ZNF24, RPL10, KIFBP, RAB33A, PPA2, PARL, BSX, ATP5PD, RPS27A, FSIP1, RPF2, SLC25A2, ST6GALNAC1, UBB,
LARS2, KBTBD2, ELP4, IGFL2, PPY2P, PABPC5, ABCB7, NOL9, MTERF3, NCR2, CHRND, UQCC1, DGAT1, GK, RBP3, BEX1, SLC25A31, PHETA1, ERAL1, SOX13, TRPC4AP, BEX2, EPC1, COX7A2, MRTO4,
MRPL38, ACSM4, METAP1D, XPNPEP2, NUFIP1, S100A12, MRPL27, TECTA, PPARGC1B, KHDRBS3, RPL8, NDUFC1, LINC00207, RNF14, GOLPH3, AFG3L2, ZGPAT, ZBTB48, RDH5, PAX1, CCL16, NUDT1, CDK10, RBBP9, DNAJA3,
RPS2, BLOC1S2, MCC, TACO1, COX11, DNM1, MTHFS, ALDH4A1, IRAG2, METTL17, MPV17L2, SHROOM2, NDUFA8, SDHB, THEM4, C1QL3, GABRA4, SRBD1, UPP1, ACAD9, ABO, SPINK2, AGTR2, TAFAZZIN, TUFT1,
INPP1, AQP2, SP140, RHCE, SLC9A7, PSMC3IP, MRPS5, COG8, HK1, ZKSCAN3, MRPL18, COG6, F8A1, F8A2, ST3GAL4, CD99L2, NDUFS6, FGF9, WASH6P, MED15, SART1, POF1B, LETM2, SACS, ATAD1,
GHDC, CALCR, BAHCC1, MYOC, PAX9, LCLAT1, ARHGEF7, NOA1, MTERF2, MCEE, VIRMA, UBL4A, FPR3, SLC27A1, PHKA2, FBF1, LGI4, SLIRP, NDUFAF2, CLPB, AMPD1, PFKM, COX16, CCR8, PNKP,
NDUFB9, HOGA1, PC, CHCHD10, RPL5, CMPK1, MRPL47, LHX4, MFF, ABCB8, HTRA2, LRFN1, DTYMK, PLPPR4, HAGH, ELL2, RPL18A, OPTN, RPTOR, IRF2BP1, MRPS10, CHRDL2, RFK, ACADVL, DHFR2,
PNPLA8, RPF1, DDX12P, CFDP1, COX18, MRPL2, TULP1, RARS2, C1QTNF6, TUFM, POLR1G, TRIM9, CLEC2B, LIN54, PPIF, PAK3, FGF21, UXT, LRCH4, UQCRC1, PDHA2, SLC39A5, ANAPC10, PURA, GARS1,
CIMIP4, ZNF30, LRRC37B, ZNF18, ZNF20, SLC19A2, SAXO6, ISX, CMPK2, IBA57, FOXJ3, GZMM, NLRP3, DNASE1L2, DNAJC19, OAZ3, ATP5F1E, NPS, TADA2B, XKRX, MED30, TMEM126B, SLC29A3, NME3, LAD1,
TIMM44, PSG7, PSG4, PDPN, CDR2, NDUFB1, SCAMP1, HPGDS, LMX1B, RPL19, MRPL37, FLRT2, COX6C, PLAA, PIGY, CHD1L, ATP9B, PAPPA2, NME4, RFWD3, PARK7, OGDH, LSM5, RPL12, MRPS11,
ACTR8, CHCHD1, NDUFAF3, NIPSNAP2, PGAM2, SBF1, GALR1, LRRK2, E2F7, SLC25A27, GADD45G, CDK12, CLEC12A, LHX9, PCSK1, CSRP1, SSBP3, HP1BP3, CEP170, IQSEC2, ZNF232, ZNF45, GTF2F1, KLF12, PIGG,
LHX1, RPL23A, USP26, ADGRV1, NPY2R, SLC24A1, PPAN, GHR, PRCD, ZNF7, ACD, CYP20A1, NR6A1, DUSP8, CACTIN, NIFK, TAF7L, GNAT2, ATP7A, FKBP6, PIAS3, SURF6, KLF8, VIPR1, ZNF14,
RASL11A, EXOC2, STK3, MATK, ZNF28, SCN1B, ZCCHC7, PRPH, LRRC25, IGSF3, MED26, LIN9, YWHAH, USB1, WFDC5, ZNF22, NRGN, STK26, ECHS1, POLR2G, CDK13, GLRA2, RASL11B, RSPH1, STXBP3,
DEAF1, INO80C, ARK2C, RXFP2, MYBL1, RPAIN, ZNF106, CLDN14, PDE6B, WNT6, ERAP1, ZIC5, SLX4IP, RLIM, ZAN, CRLF3, SPIB, MRPL49, PLAGL2, TMEM200C, TMEM200A, GNPDA1, COPRS, ZRSR2, CIAPIN1,
CDCA7L, ACADS, B4GALT6, TBPL1, PLAG1, GPX7, BIN3, C9orf78, PIGN, CPNE1, RPL27A, VAX1, EXTL1, JAKMIP1, TSPAN7, CHRNA1, CFP, ARK2N, SERPINB3, AGGF1, PDCD2, SELENOI, CYLD, CHRNE, HSD17B1P1,
NABP1, RBM14, TRPC4, PRKAR1B, GINS2, TNK1, TTI1, SOX8, ZBTB14, IGHV3-9, PDCL2, RPS3A, CDIP1, RPS20, TRPM7, ACSL4, TCERG1, KDR, TRIP6, REEP4, HASPIN, RNF34, ACTR3B, GNRHR, NHS,
SPACA1, PRKACG, NLGN3, TAF9, ZNF827, CYB5A, TMOD3, RPAP1, TMPRSS6, MPP3, KLK15, KLHL13, HSPA1L, ADSL, POLE, MIR203A, SH3GL2, KLHL9, TRIT1, SNW1, EVI2B, DSG4, SINHCAF, PIGT, CCNK,
DDN, KCTD5, DIDO1, TMC1, SIX6, OVGP1, MAP3K4, B3GAT3, GPR143, RAB5A, NME5, COX6A2, MUSK, RPS9, SAP18, PQBP1, STIL, FSHB, MNS1, RPL36, ABCA12, MYH11, EML3, NYX, GABRA1,
PLP1, LARGE2, PDE3A, DNAAF10, CLDN2, HSPBP1, TGS1, ABHD6, TFDP1, FSCN1, CYP17A1, MED13, NPHP4, CNGB1, PDLIM3, MCRS1, FBXL2, AMHR2, OPLAH, SPATA18, UBE4A, TTN, DHCR7, LGI1, APLP2,
TNFRSF11A, PGRMC1, OR13H1, DHH, SPAG11A, KLHL7, PSG8, WNT7B, GTPBP4, UNC5A, HEXA, PRLH, NEGR1, VAMP7, GHRH, TPH2, ALDOA, ZNF79, RCN1, HIPK3, MAN2C1, FOXN1, NRCAM, IGF2BP2, L3MBTL1,
FXYD5, GRM8, OCA2, KCNQ4, REG1B, OR10R2, SRM, UBE2G1, PRAMEF20, BAALC, GLYAT, CLEC3B, PAPSS1, RPS18P12, LAMC1, MGAT2, ERAS, AIFM3, GLUD2, TPD52, SLC8A2, SPAG11B, TUBG2, OCM, HSPA1B,
RPS18, SNX13, SIM2, CLIC6, PPIL1, DSE, DEFB104B, RPL29, HAUS8, COL13A1, PRPS1L1, PSG9, BLOC1S4, NPHP1, ZC3H13, S100A5, OCM2, LSP1, KCNC3, SLCO1C1, GJA8, ZDHHC3, VSX1, SSX2B, DEFB105B,
MFRP, TPSG1, MAGEA4, ANXA2, LPP, TECR, RNASEH2B, DNAI1, SLC50A1, CYP26B1, WBP4, CPS1, ARHGAP6, PPP6C, SLC2A4, HMOX2, PPP3CC, PNMA1, HTN1, NECTIN2, SUB1, GPSM3, ZSCAN4, BMP15, RGR,
PPP5C, COPG2, PPP2CB, TNMD, CHM, UBE2K, OPRL1, GML, CLGN, NFRKB, RRH, ENPP1, SULT1E1, CASQ1, MAP2K5, KIT, DRD2, OFD1, OGA, SPEG, ALDH1A2, CASQ2, NUDT9, PPP3CB, IL5RA,
BIRC2, PPEF1, CWC15, ESX1, UGCG, TAF11, EGR2, NOL6, HLA-DRB5, INSL3, PRSS21, RPL30, OLR1, KEL, GNS, CSTF2, COL11A2, RBPJL, PPP3CA, ZNF77, BAG6, PTDSS1, SON, HLA-DRB4, S100A3,
TELO2

Gene set: chromosome
A structure composed of a very long molecule of DNA and associated proteins (e.g. histones) that carries hereditary information. (Gene Ontology, GO_0005694)
